Neonatal Marfan syndrome
Homo sapiens, Orphanet rare diseases and associated genes

Neonatal Marfan syndrome is a rare, severe and life-threatening genetic disease, occuring during the neonatal period, characterized by classical Marfan syndrome manifestations in addition to facial dysmorphism (megalocornea, iridodonesis, ectopia lentis, crumpled ears, loose redundant skin giving a 'senile' facial appearance), flexion joint contractures, pulmonary emphysema, and a severe, rapidly progressive cardiovascular disease (including ascending aortic dilatation and severe mitral and/or tricuspid valve insufficiency). Additionally, skeletal manifestations (arachnodactyly, dolichostenomelia, pectus deformities) are also associated.

Identifier: ORPHA:284979
Parent terms: is a Rare disease with thoracic aortic aneurysm and aortic dissection; is a Marfan syndrome and Marfan-related disorders

Associated genes (1):
- FBN1 (fibrillin 1): disease-causing germline mutation(s), PMID:20132243
